[3H]QNB
Homo sapiens, DGIdb

Targets (5):
- CHRM2 (cholinergic receptor muscarinic 2): inhibitor; GuideToPharmacology
- CHRM5 (cholinergic receptor muscarinic 5): inhibitor; GuideToPharmacology
- CHRM4 (cholinergic receptor muscarinic 4): inhibitor; GuideToPharmacology
- CHRM3 (cholinergic receptor muscarinic 3): inhibitor; GuideToPharmacology
- CHRM1 (cholinergic receptor muscarinic 1): inhibitor; GuideToPharmacology
